Organism: Rattus norvegicus
Source: Rat Genome Database disease ontology annotations
Evidence codes: ISO sequence orthology

Genes annotated directly (1):
- Nek2 (NIMA-related kinase 2): ISO from OMIM; ISO from ClinVar PMID:16199547

Disease: retinitis pigmentosa 67
A retinitis pigmentosa that has material basis in mutation in the NEK2 gene on chromosome 1q32.
Identifier: DOID:0110359
Synonyms: NEK2-RELATED CONDITION; RP67
Parent terms: is a retinitis pigmentosa
